Transcription factor: CAMTA2 (calmodulin binding transcription activator 2)
Species: Homo sapiens
Database: ChEA3 tissue library, endocrine glands
Content: genes co-expressed with the factor in samples of this tissue

Co-expressed genes (300):
ENKD1 ARRDC1 LDB1 TUBG2 ANPEP EXOC3L2 STX18 ZNF710 USP4 HLA-J ENKUR FBXW4P1 ZDHHC8BP TLCD4-RWDD3 RASSF1 PRMT2IP RP11-23J18.1 CSNK1A1L UGT3A1 NELL1 XTBD1P1 RP11-815J4.5 GXYLT1P2 ENTR1P2 RP11-232D9.2
AC073464.4 ORM2 RBP5 SERTAD3 EEF1GP8 CCL23 RWDD3 SYN3 HOXB8 AC005019.2 SERPINI2 CLXN STK32C HIGD1AP1 CNOT7P1 IMP4 CCT6P2 HNRNPA1P17 UBE2L6 RP4-635E18.9 ZCCHC17 CLEC18A ZNF391 AP002381.2 XRCC1
TMEM88 ZNF593 SLC25A38 FBRSL1 ERAL1 ACTG1P11 ACTG1P2 CFL1P2 MCUB CDK2AP2 CTD-2086L14.1 BRD7P2 PIWIL3 TMEM185A CAPN13 KRABD4 AL356289.1 RP11-314N13.10 IFT43 SUPT5H PPP5C RPL23AP43 CCM2 PDRG1 SUCLA2
KBTBD3 PLRG1 NPHP1 BCAP29 VPS4A RPL8P2 TSPAN17 AL353662.1 MRPL49 LRRC37A6P RP11-343C2.11 NIPA2 CXXC4 CDC42EP1 RP11-705C15.2 NOSIP TOX3 CUL1 GRK7 ENTR1 FAM13C METTL26 KIF3C VTI1B UBA1
ZIK1P1 TSEN54 ODAD1 ZNF418 RPIA ZNF257 ZSCAN10 TCP11L1 ETV2 EPN2 GIMAP7 PDIA5 C2CD2L LAX1 LIAS PCCB DACT1 CCS FAM180B CYP2B7P ACVRL1 KNG1 ITIH1 SLC25A5P1 RP11-3K16.1
RAB3A FRG2C ACVR2A TDRD1 GALNT13 LRRC32 XTBD1 VAMP5 RP11-96L14.7 HNRNPA1P6 SEC11C CPSF4 ZNF358 SLC10A3 MAML1 CDKL3 AHSA1 DZIP1 NT5M DCAF4L1 GSTA3 SBNO2 WASH3P FGF22 CTD-3105H18.18
LMX1B TACO1 AC019050.1 EVA1A AC009245.3 RP5-859M6.1 SGSM3 LRRC8A ARMCX1 PHC1 SMIM10L2B SIX5 GAPDHP71 PRR12 THTPA CFHR1 RECQL4 TECPR1 SIGLEC1 MTCO3P13 NTN5 SLC25A3 AC004980.9 LRRC37A16P RP11-339A7.1
SH2D6 KCNK10 KMT2B LDHC TMOD2 RP11-244E17.1 EEF1A1P4 KLK2 CASKIN2 SLX4 AC013474.4 NOL7 FAM149B1 RP11-472B18.1 AGBL2 NPIPA7 RP11-506B6.7 ESR2 INSL6 NUDT16L1 PNPLA3 TECPR2 SPOP RP11-453N18.1 LEMD2
PCNX3 ARL2 C4orf33 SDHD AP1G2 ADTRP RNF44 GRM7 NUP54 TMEM223 EML5 RPL12P4 POLR3B COPS4 AP2A2 SNX2 MUM1 CCT5 GSTA9P KIFBP TARS3 AC010468.1 FSD1 RMND5B BRD7
IFITM3 RPL35P5 PSMD10 RP11-949J7.8 CH17-60O17.11 IGHVII-44-2D APOBEC3A RP11-64K7.1 RCC1L FCSK GSS TRPV3 MKRN3 RP11-1012A1.4 CMKLR2 RARS2 LYSMD1 VENTXP4 ATOX1 ACTR1B RP11-313J2.1 EGFL7 DYNC1LI2 DNAJC19 ZNF428
ZYX LINC00674 ANKRD45 RHOC PRR29 TK2 ADAMTSL4 NEIL2 GGA1 FBL NDRG2 HCFC1R1 ISG15 PIGO MAPDA ODCP SNRPN NCOR2 AK7 ZNF385C TARDBP MAP2K7 UNC45A PPM1F NCR1
ANKRD13C RNF181 TIMM44 SIVA1 ZNF702P METTL6 DMAP1 POLR2I TACR1 BNIP3P37 ZNF579 APEH XKR5 FAM117A PLPP7 RHOA SLC25A6 DNAJC5 TMEM128 NPM1P33 FAM74A4 ZNF563 MANSC1 MPV17L2 RNF223
